Organism: Bos taurus
Source: Gene Ontology annotations
Aspect: biological process
Evidence codes: IEA electronic annotation

Genes annotated directly (1):
- GOLPH3L (golgi phosphoprotein 3 like): involved in, IEA

GO term: protein targeting to Golgi apparatus
The process of targeting specific proteins to the Golgi apparatus. Usually requires an organelle-specific protein sequence motif or a protein modification (for example a palmitoylation).
Identifier: GO:0140450
Parent terms: is a protein targeting; is a establishment of protein localization to organelle
